Kinase: PRPF4B (pre-mRNA processing factor kinase PRP4K)
Species: Homo sapiens
Database: KEA3, ARCHS4.coexp library
Content: genes co-expressed with the kinase across public RNA-seq samples

Co-expressed genes (300):
SRRM2, FANCI, CENPF, VPS13C, STRN, HNRNPA1, CKAP5, BRCA1, CEP350, ASPM, TAF1D, SMG1P1, AHSA2P, RPS25, NSD2, TARDBP, YTHDC1, CCAR1, RBM27, FUBP1, RPL35A, SPEN, HNRNPD, POLE, PSIP1,
SSB, RPL12, RPS15AP38, IREB2, MED13L, URI1, DDX46, RIF1, HNRNPU, NAP1L1, PNN, NSD1, CEACAMP1, SCAF8, DDX18, NR2C2, TUT4, RPL36A, SETD5, HNRNPA2B1, RNF169, HNRNPA3, ANKRD11, RSRC2, NIN,
DHX9, NKTR, DHX15, CEP192, RCC2, TTF2, SRSF10, RAD50, USP48, MED13, PRRC2C, RBM15, MDN1, CCDC14, ICE1, HNRNPL, TNRC6A, WASH5P, USP7, DEK, MDC1, WAPL, RBBP6, DDI2, TAF1,
VPS13A, USP34, IPO7, GTF2I, RBM39, ARHGAP11A, BAZ2A, SMC5, U2SURP, WAC, PNISR, SETD2, UGGT1, CHML, SP1, RPL32, ILF3, NASP, RSL1D1, MBTD1, DHFR, PABPC1, SF3B1, IPO5, TOPBP1,
PDCD11, MACF1, BRD7, DDX6, CNOT1, TRIM33, RPS23, HMMR, SMC1A, KTN1, PDE7A, ANP32A, RBM12B, ROCK1, SLTM, NPM1, PPP4R3A, ARID1A, SMG1, SFPQ, ATP11B, NACA, RBM25, HECTD1, BRWD3,
MSI2, BPTF, SRSF11, FUS, NUP50, NOP14, RPL6, PHF3, BIRC6, TICRR, RFC1, NUCKS1, POLQ, CDC25A, METAP2, SRRM1, PRR14L, COX6CP6, SREK1, ERBIN, KIF20B, SCAF11, PCM1, USP24, CBX3,
EIF4B, CHD4, KIF11, PANK3, TRA2B, ZBTB40, PKN2, CIR1P3, UTRN, RPL7A, SON, SMCHD1, BOD1L1, UTP20, CLSPN, ZC3H11A, DDX39B, BAZ1B, IGF2BP2, PRKDC, PABPN1, QSER1, FNBP4, OGT, BAZ1A,
EIF3A, LMNB1, EP400, RPL13, RBM26, DDX42, HUWE1, NIPBL, NUP155, UBA2, MAP3K1, RANBP2, ARGLU1, PTAR1, RPL4, DDX17, UBP1, PCF11, DDX21, RPL11, PRPF38B, MLLT10, CHD1, SMARCC1, ELK4,
ATM, LRPPRC, KMT2A, ZFC3H1, RPS15A, SMC4, LUC7L3, CHD8, PHIP, PPIG, GOLGA8B, KHDC4, HEATR1, TOP1, TNPO1, ATAD5, TCERG1, PDS5A, PRR13P7, CDK12, AHCTF1, SUPT16H, EXO1, GOLGB1, CD2AP,
RPL17, SUGP2, RBM12, SUZ12, TRIP12, MCM8, SLK, NUFIP2, BCLAF1, TFAM, KPNB1, MYSM1, LBR, ACIN1, PPP4R2, RPL26, TASOR2, ANKRD17, EP300, ATAD2, RPS8, RACK1, CCDC88C, TRRAP, RPSAP27,
DICER1, UBR5, BRD2, MSH6, SERBP1, MB21D2, UBTF, RPL3P4, ANAPC1, BTAF1, TMPO, SYNCRIP, TPR, DDX11, SMC6, PSME4, TRPM7, PRPF40A, ZNF207, NUP205, THOC2, NUP153, RPL22, UBR4, SSRP1,
CHD2, KAT6A, SF1, XPO1, SMARCA4, YBX1, SMC2, LARS1, E2F3, SYNE2, GOLGA4, MGA, DAZAP1, KRR1, JMJD1C, PAXBP1, CREBZF, SFSWAP, NUP210, NCAPG2, EIF5B, CENPE, RPS24, SRSF1, ANKHD1
